Gene list: male genitalia development (GO:0030539)
Species: Caenorhabditis elegans
Database: WormEnrichr library GO Biological Process AutoRIF Predicted zscore
Set type: genes predicted for the term from their co-expression with genes already linked to it

Genes (200):
cdh-12, mlt-8, csq-1, mlc-1, gck-3, dpy-4, cpna-2, C38H2.2, sqt-1, dpy-13, dsc-4, Y45F10B.13, vha-20, blmp-1, mua-6, haf-9, fkb-3, dec-7, tax-6, T12D8.9, agmo-1, T23F2.2, grl-16, set-27, AC3.5,
let-2, let-805, K08E7.5, ptr-21, acs-20, bus-5, vha-5, grh-1, mup-2, nep-2, suro-1, T23E7.2, C18D11.1, act-5, glt-1, T27A10.6, F35H10.10, F53B3.6, zig-12, itx-1, mans-2, F23H12.5, gei-1, gly-8, F30H5.3,
meic-1, ceh-18, F01G10.10, Y65B4BL.1, T03D8.6, aagr-4, idpp-1, sams-1, nkb-3, qua-1, T19D12.1, dbd-8, deb-1, maph-1.1, gas-1, F49E10.2, lec-3, zyx-1, K03B8.6, dpy-5, pcp-3, F36G3.1, ketn-1, tnt-2, eff-1,
col-109, mct-4, dpf-1, T10H10.2, ZK1321.4, pqn-35, pan-1, H03E18.1, C06G1.1, ZK154.1, alp-1, cor-1, H43E16.1, R02F11.1, gbf-1, ptr-14, nep-22, Y16B4A.2, F41E6.12, nhx-8, F46G11.2, vha-11, grd-1, Y71G12B.25, lin-42,
ptr-16, T16G12.1, H42K12.3, F56D3.1, C23H3.2, zipt-13, atn-1, sups-1, srf-3, ZK180.6, R09H10.5, wrt-9, eps-8, ucr-2.2, wdr-62, ZC123.1, tag-297, ptr-1, tsp-14, mlt-9, vab-19, rig-6, mup-4, ifb-1, abu-12,
znf-782, test-1, lgc-22, cpna-1, F09B12.3, unc-89, pat-2, C34F6.10, Y54F10AM.8, K09A9.6, C34F6.1, lips-9, mca-2, Y46G5A.29, Y34B4A.10, gyg-1, cfh-1, Y43F4A.1, unc-54, nas-15, acy-3, him-4, pqn-22, acs-5, dbd-19,
got-1.2, W05F2.4, sdha-1, dnbp-1, nhr-41, T06D8.10, unc-68, unc-15, emb-9, fozi-1, mlt-10, ptr-18, sqt-2, F07A11.4, grl-7, T06A4.3, ctsa-2, alh-3, pat-12, lgx-1, phg-1, kola-1, pes-7, dapk-1, bli-3,
lev-11, jph-1, haf-4, eat-17, mua-3, myrf-1, unc-52, fdgt-1, C14H10.3, C18B2.5, kin-2, gon-1, C05D10.4, unc-82, nep-17, asb-2, ptr-11, ptc-3, F21C10.7, acn-1, C11H1.5, pho-1, oac-46, act-1, F46C8.8
